GO term: RNA polymerase II transcription repressor complex
Species: Saccharomyces cerevisiae S288C
Database: Gene Ontology annotations
Description: A protein complex, located in the nucleus, that possesses activity that prevents or downregulates transcription from a RNA polymerase II promoter.
Identifier: GO:0090571
Parent terms: is a transcription repressor complex; is a nuclear protein-containing complex
Child terms with annotated genes: negative cofactor 2 complex (2); Cyc8(Ssn6)-Tup1 general repressor complex (2)
Aspect: cellular component
Evidence codes: IDA direct assay; IPI physical interaction

Genes annotated directly (3):
- HMRA1 (Hmra1p): part of, IDA PMID:8137824
- MATALPHA2 (homeodomain mating type protein alpha2): part of, IDA PMID:8137824; IPI PMID:9490409
- MCM1 (transcription factor MCM1): part of, IPI PMID:9490409

Further genes annotated to more specific terms (4):
BUR6 CYC8 TUP1 NCB2
